Organism: Drosophila melanogaster
Source: FlyBase phenotype annotations (phenotypic class, or the anatomical structure affected)
Further genes annotated only to more specific terms: 1710

Genes whose perturbation gives this phenotype (53):
- Dok (Downstream of kinase): Dok<PG155> PMID:16339186
- Chi (Chip): Chi<Erv1> (somatic clone) PMID:11090617; Chi<E> PMID:16259974; Chi<E> PMID:11090617; 1 more
- abd-A (abdominal A): abd-A<hs.PS> PMID:7918101
- hep (hemipterous): hep<1>
- Su(z)2 (Suppressor of zeste 2): Su(z)2<Arp1>; Su(z)2<Arp2>
- neur (neuralized): neur<11> (somatic clone) PMID:12852858
- hpo (hippo): hpo<KC202> PMID:14502294
- gt (giant): gt<YA82> (anterior) PMID:3082519
- obt (obtuse): obt<1>
- para (paralytic): para<Shu> (adult stage, female) PMID:27844061; para<Shu> (adult stage, male) PMID:27844061
- tu(2)bw (tumor (2) brown): tu(2)bw<55g>; tu(2)bw<e>
- Delta (delta): Delta<6B> PMID:3935767; Delta<9P> PMID:3935767
- lawc (leg arista wing complex): lawc<pdel>
- ds (dachsous): ds<2D60b> PMID:7601355; ds<55> PMID:7601355; ds<1> PMID:7601355; 12 more
- hb (hunchback): hb<Drv2> PMID:2876778; hb<2> PMID:3082519
- eyg (eyegone): eyg<PxA1> PMID:14702038; eyg<158M26> PMID:14702038; eyg<54A3> PMID:14702038; 3 more
- bcd (bicoid): bcd<RD1> (maternal effect) PMID:1975239
- tri (trident): tri<unspecified> PMID:814038
- Pink1 (PTEN-induced putative kinase 1): Pink1<B9> PMID:29563254; Pink1<B9> PMID:23303188; Pink1<B9> PMID:24901221; 1 more
- Asx (Additional sex combs): Asx<8> PMID:1349871; Asx<9> PMID:1349871
- MED1 (Mediator complex subunit 1): MED1<O2> (somatic clone - Minute background) PMID:30670567
- streakex (streakex): streakex<1>
- betaTub60D (beta-Tubulin at 60D): βTub60D<Pin-B>
- mesB (messy B): mesB<7> (dorsal) PMID:8005411
- std (staroid): std<1> (heat sensitive)
- ex (expanded): ex<697> PMID:8269855
- fz (frizzled): fz<tow> PMID:17409077
- dor (deep orange): dor<20> (conditional cs) PMID:9065698; dor<23> (conditional cs) PMID:9065698; dor<1> (conditional cs) PMID:9065698
- nej (nejire): nej<1> PMID:9326945; nej<2> PMID:9326945; nej<3> PMID:9326945
- Vang (Van Gogh): Vang<Tbs42>
- pyd (polychaetoid): pyd<S> PMID:31171632; pyd<ex147> PMID:31171632; pyd<α> PMID:31171632; 1 more
- tyw (tiny wing): tyw<1>
- dx (deltex): dx<hs.PB> PMID:7671825; dx<1-303.hs> PMID:7671825
- noi (noisette): noi<20> (dorsal) PMID:9528755
- Antp (Antennapedia): Antp<hs.PHTA> PMID:7918101; Antp<Ctx> (ectopic) PMID:18367556
- rst (roughest): rst<4>
- Ubx (Ultrabithorax): Ubx<hs.PM> PMID:1976570
- sr (stripe): sr<VJ54> PMID:8119132
- cype (cyclope): cype<03771> (maternal effect)
- ss (spineless): ss<aSp>
- l(1)5ACb (lethal (1) 5ACb): l(1)5ACb<8-139>
- pit (pitchoune): pit<10> (larval stage, somatic clone) PMID:9716523
- pk (prickle): pk<eq>
- Dp (DP transcription factor): Dp<a4> PMID:9271122; Dp<a2> PMID:9271122; Dp<a5> PMID:9271122
- Fas2 (Fasciclin 2): Fas2<EB112> (somatic clone) PMID:7479828
- ra (rase): ra<1>
- Kr (Kruppel): Kr<1> PMID:3082519
- br (broad): br<rbp-1> PMID:3129334
- N (Notch): N<Ax-59d> PMID:2160402; N<Ax-E2> PMID:7671825; N<eAS7b> PMID:8913755; 1 more
- stan (starry night): stan<frz3>; stan<192>
- vtw (vertical wings): vtw<1>
- Raf (Raf oncogene): Raf<1> PMID:8381718
- dpy (dumpy): dpy<TC-2>; dpy<ly>; dpy<v2>; 3 more

Phenotype: thorax
The main middle section of the insect body comprising three thoracic rings: the pro-, the meso- and the metathoraces which are more or less well fused and cask-like sometimes having on the upper lateral part one of two pairs of wings, while on the ventrolateral part each thoracic ring bears a pair of legs.
Identifier: FBbt:00000015
Parent terms: is a tagma
Child terms with annotated genes: thoracic segment (1699); embryonic thorax (113); larval thorax (375); adult thorax (1567); pupal thorax (2)
